response to cholesterol
Homo sapiens, miEAA, miRPathDB GO Biological process mature

microRNAs (6):
hsa-miR-130a-3p, hsa-miR-18a-5p, hsa-miR-212-3p, hsa-miR-422a, hsa-miR-495-3p, hsa-miR-590-5p
